# vasculogenic impotence

Organism: Homo sapiens
Source: Harmonizome dataset DISEASES Text-mining Gene-Disease Association Evidence Scores
Set type: disease
Association: gene-disease associations from automated text-mining of biomedical literature
Measurement: association by text-mining

Genes (9):
PDE5A, INA, ACE, PDE4A, CAV1, RNASE3, GRHL1, ADA, NOS3
